increased susceptibility to bacterial infection induced morbidity/mortality
Mus musculus (genes given as human orthologs), Harmonizome dataset MPO Gene-Phenotype Associations

increased likelihood that an organism will display the expected moribund state caused by a bacterial invasion or from components of or toxins produced by bacteria (Mammalian Phenotype Ontology, MP_0009788)

Link: http://www.informatics.jax.org/searches/Phat.cgi?id=MP:0009788
Set type: phenotype
Association: gene-phenotype associations from phenotyping studies of knockout mice
Measurement: association by various assays depending on phenotype

Genes (71):
- ADH5 (alcohol dehydrogenase 5 (class III), chi polypeptide)
- AICDA (activation induced cytidine deaminase)
- AIM2 (absent in melanoma 2)
- ANK1 (ankyrin 1)
- APCS (amyloid P component, serum)
- ASH1L (ASH1 like histone lysine methyltransferase)
- BTK (Bruton tyrosine kinase)
- C3 (complement C3)
- C4A (complement C4A (Chido/Rodgers blood group))
- CAMP (cathelicidin antimicrobial peptide)
- CAV1 (caveolin 1)
- CD1D (CD1d molecule)
- CD274 (CD274 molecule)
- CD36 (CD36 molecule (CD36 blood group))
- CD47 (CD47 molecule)
- CLEC4D (C-type lectin domain family 4 member D)
- CR2 (complement C3d receptor 2)
- CX3CR1 (C-X3-C motif chemokine receptor 1)
- DUSP1 (dual specificity phosphatase 1)
- ELANE (elastase, neutrophil expressed)
- FBXO7 (F-box protein 7)
- FCMR (Fc mu receptor)
- FCN1 (ficolin 1)
- FPR1 (formyl peptide receptor 1)
- GBP3 (guanylate binding protein 3)
- GPR15 (G protein-coupled receptor 15)
- HAMP (hepcidin antimicrobial peptide)
- IFIT2 (interferon induced protein with tetratricopeptide repeats 2)
- IFNAR1 (interferon alpha and beta receptor subunit 1)
- IFNG (interferon gamma)
- IFNGR1 (interferon gamma receptor 1)
- IL12B (interleukin 12B)
- IL17RE (interleukin 17 receptor E)
- IL1B (interleukin 1 beta)
- IL1R1 (interleukin 1 receptor type 1)
- IL22 (interleukin 22)
- IL23A (interleukin 23 subunit alpha)
- IL6 (interleukin 6)
- IRF1 (interferon regulatory factor 1)
- JAK3 (Janus kinase 3)
- LIF (LIF interleukin 6 family cytokine)
- LTA (lymphotoxin alpha)
- LTB (lymphotoxin beta)
- MAPKAPK2 (MAPK activated protein kinase 2)
- MSR1 (macrophage scavenger receptor 1)
- MUC5B (mucin 5B, oligomeric mucus/gel-forming)
- MYD88 (MYD88 innate immune signal transduction adaptor)
- NCOA3 (nuclear receptor coactivator 3)
- NFKB1 (nuclear factor kappa B subunit 1)
- NFKBIA (NFKB inhibitor alpha)
- NOD2 (nucleotide binding oligomerization domain containing 2)
- NOS3 (nitric oxide synthase 3)
- PGLYRP1 (peptidoglycan recognition protein 1)
- PIAS1 (protein inhibitor of activated STAT 1)
- PILRA (paired immunoglobin like type 2 receptor alpha)
- PKLR (pyruvate kinase L/R)
- RHBDF2 (rhomboid 5 homolog 2)
- RORC (RAR related orphan receptor C)
- SERPINB1 (serpin family B member 1)
- SLAMF6 (SLAM family member 6)
- SLC29A3 (solute carrier family 29 member 3)
- STAT1 (signal transducer and activator of transcription 1)
- STAT4 (signal transducer and activator of transcription 4)
- TBK1 (TANK binding kinase 1)
- TLR2 (toll like receptor 2)
- TNF (tumor necrosis factor)
- TNFRSF1A (TNF receptor superfamily member 1A)
- TREX1 (three prime repair exonuclease 1)
- TRPM2 (transient receptor potential cation channel subfamily M member 2)
- TRPV2 (transient receptor potential cation channel subfamily V member 2)
- USP18 (ubiquitin specific peptidase 18)
